# Adenosis of Breast

Organism: Homo sapiens
Source: DisGeNET, all sources
Class: Neoplastic Process

Score below 0.1, mostly text-mined (26):
- TP53 (tumor protein p53)
- ERBB2 (erb-b2 receptor tyrosine kinase 2)
- S100A1 (S100 calcium binding protein A1)
- S100B (S100 calcium binding protein B)
- BRCA1 (BRCA1 DNA repair associated)
- ERBB3 (erb-b2 receptor tyrosine kinase 3)
- ERG (ETS transcription factor ERG)
- FGF3 (fibroblast growth factor 3)
- FGFR2 (fibroblast growth factor receptor 2)
- LMNA (lamin A/C)
- MT-CO2 (mitochondrially encoded cytochrome c oxidase II)
- MYB (MYB proto-oncogene, transcription factor)
- MYC (MYC proto-oncogene, bHLH transcription factor)
- MYCL (MYCL proto-oncogene, bHLH transcription factor)
- NTRK1 (neurotrophic receptor tyrosine kinase 1)
- PGR (progesterone receptor)
- PTEN (phosphatase and tensin homolog)
- PTGS2 (prostaglandin-endoperoxide synthase 2)
- RPE65 (retinoid isomerohydrolase RPE65)
- TMPRSS2 (transmembrane serine protease 2)
- UVRAG (UV radiation resistance associated)
- TP63 (tumor protein p63)
- INPP4B (inositol polyphosphate-4-phosphatase type II B)
- CKAP4 (cytoskeleton associated protein 4)
- INTS2 (integrator complex subunit 2)
- MTCO2P12 (MT-CO2 pseudogene 12)

UMLS: C0085750
